Organism: Mus musculus
Source: miEAA, GO Annotations indirect mature

microRNAs (13):
mmu-miR-7b-5p mmu-miR-34b-5p mmu-miR-329-3p mmu-miR-15a-5p mmu-miR-3473d mmu-miR-223-3p mmu-miR-466i-3p mmu-miR-362-3p mmu-miR-674-5p mmu-miR-425-5p mmu-miR-466f mmu-miR-466f-5p mmu-miR-17-5p

microRNA set: signal recognition particle binding (GO:0005047)
